Set: clic1
Species: Homo sapiens
Database: Harmonizome dataset GeneRIF Biological Term Annotations
Description: chloride intracellular channel 1. Chloride channels are a diverse group of proteins that regulate fundamental cellular processes including stabilization of cell membrane potential, transepithelial transport, maintenance of intracellular pH, and regulation of cell volume. Chloride intracellular channel 1 is a member of the p64 family; the protein localizes principally to the cell nucleus and exhibits both nuclear and plasma membrane chloride ion channel activity. [provided by RefSeq, Jul 2008] (NCBI Entrez Gene Database, 1192)
Set type: biological term
Association: gene-biological term associations from literature-supported statements describing functions of genes
Measurement: association by literature curation

Genes (11):
- TPM4 (tropomyosin 4)
- PSME2 (proteasome activator subunit 2)
- TPM2 (tropomyosin 2)
- TPM3 (tropomyosin 3)
- CFTR (CF transmembrane conductance regulator)
- TPM1 (tropomyosin 1)
- TPD52 (tumor protein D52)
- CLIC5 (CLIC family member 5)
- SRSF3 (serine and arginine rich splicing factor 3)
- CLIC4 (CLIC family member 4)
- CLIC1 (CLIC family member 1)
